Organism: Xenopus tropicalis
Source: Alliance of Genome Resources disease annotations
Evidence codes: IEA electronic annotation

Associated genes (14):
- abcc6 (ATP binding cassette subfamily C member 6): implicated via orthology, IEA based on ABCC6 (Hsa), Abcc6 (Mmu), Abcc6 (Rno); IEA based on ABCC6 (Hsa)
- cat (catalase, gene 1): implicated via orthology, IEA based on CAT (Hsa)
- cat.2 (catalase, gene 2): implicated via orthology, IEA based on CAT (Hsa)
- cat.3 (catalase, gene 3): implicated via orthology, IEA based on CAT (Hsa)
- eln1 (tropoelastin 1): marker via orthology, IEA based on ELN (Hsa)
- enpp1 (ectonucleotide pyrophosphatase/phosphodiesterase 1): implicated via orthology, IEA based on enpp1 (Dre)
- ggcx (gamma-glutamyl carboxylase): implicated via orthology, IEA based on GGCX (Hsa)
- gpx1 (glutathione peroxidase 1): implicated via orthology, IEA based on GPX1 (Hsa)
- mmp2 (matrix metallopeptidase 2): implicated via orthology, IEA based on MMP2 (Hsa)
- sod2 (superoxide dismutase 2): implicated via orthology, IEA based on SOD2 (Hsa)
- vegfa (vascular endothelial growth factor A): implicated via orthology, IEA based on VEGFA (Hsa)
- vegfb (vascular endothelial growth factor B): implicated via orthology, IEA based on VEGFA (Hsa)
- xylt1 (xylosyltransferase I): implicated via orthology, IEA based on XYLT1 (Hsa)
- xylt2 (xylosyltransferase II): implicated via orthology, IEA based on XYLT2 (Hsa)

Disease: pseudoxanthoma elasticum
A connective tissue disease that is characterized by the accumulation of deposits of calcium and other minerals in elastic fibers, which are a component of connective tissue, this can result in changes in the skin, eyes, cardiovascular system and gastrointestinal system.
Identifier: DOID:2738
Synonyms: Groenblad-Strandberg syndrome; Gronblad Strandberg Syndrome; Incomplete Pseudoxanthoma Elasticum; PXE
Parent terms: is a autosomal recessive disease; is a vascular hemostatic disease; is a connective tissue disease; is a Skin Abnormalities; is a Genetic Skin Diseases
